Organism: Homo sapiens
Source: Gene Ontology annotations
Aspect: molecular function
Evidence codes: IDA direct assay; IEA electronic annotation; IMP mutant phenotype; ISS sequence or structural similarity

Genes annotated directly (7):
- CYP27C1 (cytochrome P450 family 27 subfamily C member 1): enables, IDA PMID:27059013
- OPN5 (opsin 5): enables, IMP PMID:22043319; IEA
- RHO (rhodopsin): enables, ISS
- OPN3 (opsin 3): enables, IDA PMID:31097585
- ABCA4 (ATP binding cassette subfamily A member 4): enables, IDA PMID:23144455
- OPN4 (opsin 4): enables, IDA PMID:15674244
- RLBP1 (retinaldehyde binding protein 1): enables, IEA

GO term: 11-cis retinal binding
Binding to 11-cis retinal, an isomer of retinal that plays an important role in the visual process in most vertebrates. 11-cis retinal combines with opsin in the rods (scotopsin) to form rhodopsin or visual purple. Retinal is one of the three compounds that makes up vitamin A.
Identifier: GO:0005502
Synonyms: 11-cis retinaldehyde binding
Parent terms: is a retinal binding
